Organism: Drosophila melanogaster
Source: Alliance of Genome Resources curated wild-type expression

Genes expressed here (1):
- ChAT (Choline acetyltransferase): (adult stage, in situ reporter) PMID:21120933

Structure: transmedullary neuron ChaTmnew2
Transmedullary neuron that terminates in lobula layer 5. It also has arborizations in medulla layers M5, M6, M7, M8 and M9. It is a cholinergic neuron (Varija Raghu et al., 2011).
Identifier: FBbt:00110078
Synonyms: ChaTmnew2
Parent terms: is a transmedullary neuron; is a adult cholinergic neuron
